OlfactoryBulb
Homo sapiens, Enrichr library Human Gene Atlas

Set type: genes expressed above or below average in a tissue or tissue sample
Resource: http://biogps.org/downloads/

Genes (83):
- NRIP2 (nuclear receptor interacting protein 2)
- LGI4 (leucine rich repeat LGI family member 4)
- PMP2 (peripheral myelin protein 2)
- VPS13B (vacuolar protein sorting 13 homolog B)
- NDRG1 (N-myc downstream regulated 1)
- PRICKLE1 (prickle planar cell polarity protein 1)
- CDH19 (cadherin 19)
- CTNNAL1 (catenin alpha like 1)
- GPR137B (G protein-coupled receptor 137B)
- TAFA5 (TAFA chemokine like family member 5)
- TSPAN15 (tetraspanin 15)
- APOD (apolipoprotein D)
- PALMD (palmdelphin)
- S100B (S100 calcium binding protein B)
- PDGFA (platelet derived growth factor subunit A)
- MIA (MIA SH3 domain containing)
- CYP1B1 (cytochrome P450 family 1 subfamily B member 1)
- CADM3 (cell adhesion molecule 3)
- RGS1 (regulator of G protein signaling 1)
- PMP22 (peripheral myelin protein 22)
- INF2 (inverted formin 2)
- NEK1 (NIMA related kinase 1)
- NES (nestin)
- ARHGAP19 (Rho GTPase activating protein 19)
- ABCA8 (ATP binding cassette subfamily A member 8)
- PHACTR1 (phosphatase and actin regulator 1)
- SOX10 (SRY-box transcription factor 10)
- KCNK12 (potassium two pore domain channel subfamily K member 12)
- EPB41L2 (erythrocyte membrane protein band 4.1 like 2)
- CASKIN2 (CASK interacting protein 2)
- SEMA4C (semaphorin 4C)
- OR5AU1 (olfactory receptor family 5 subfamily AU member 1)
- IL17B (interleukin 17B)
- EPHA6 (EPH receptor A6)
- EVC (EvC ciliary complex subunit 1)
- KIAA1755 (KIAA1755)
- CLCN2 (chloride voltage-gated channel 2)
- SPTBN1 (spectrin beta, non-erythrocytic 1)
- ITPRID2 (ITPR interacting domain containing 2)
- DMD (dystrophin)
- KIF13B (kinesin family member 13B)
- OR1L1 (olfactory receptor family 1 subfamily L member 1)
- LHPP (phospholysine phosphohistidine inorganic pyrophosphate phosphatase)
- FREM1 (FRAS1 related extracellular matrix 1)
- ARHGEF10 (Rho guanine nucleotide exchange factor 10)
- SGCD (sarcoglycan delta)
- ERBB3 (erb-b2 receptor tyrosine kinase 3)
- SECISBP2L (SECIS binding protein 2 like)
- ITGA10 (integrin subunit alpha 10)
- CSGALNACT2 (chondroitin sulfate N-acetylgalactosaminyltransferase 2)
- SOCS4 (suppressor of cytokine signaling 4)
- ZNF782 (zinc finger protein 782)
- PRX (periaxin)
- IL34 (interleukin 34)
- PPM1L (protein phosphatase, Mg2+/Mn2+ dependent 1L)
- FGF1 (fibroblast growth factor 1)
- AHNAK (AHNAK nucleoprotein)
- RNF180 (ring finger protein 180)
- BMP4 (bone morphogenetic protein 4)
- LOC441453
- SLC27A6 (solute carrier family 27 member 6)
- SLIT2 (slit guidance ligand 2)
- FGF4 (fibroblast growth factor 4)
- PRKCA (protein kinase C alpha)
- OR8D4 (olfactory receptor family 8 subfamily D member 4)
- PHLDA3 (pleckstrin homology like domain family A member 3)
- DCLK3 (doublecortin like kinase 3)
- SGCB (sarcoglycan beta)
- EHBP1 (EH domain binding protein 1)
- DOCK1 (dedicator of cytokinesis 1)
- SPARC (secreted protein acidic and cysteine rich)
- LARP4 (La ribonucleoprotein 4)
- COL16A1 (collagen type XVI alpha 1 chain)
- FSD2 (fibronectin type III and SPRY domain containing 2)
- RHBDF1 (rhomboid 5 homolog 1)
- SRGAP2 (SLIT-ROBO Rho GTPase activating protein 2)
- MPZ (myelin protein zero)
- GJE1 (gap junction protein epsilon 1)
- LPL (lipoprotein lipase)
- SEMA5A (semaphorin 5A)
- PLEKHA4 (pleckstrin homology domain containing A4)
- LIMCH1 (LIM and calponin homology domains 1)
- CRB2 (crumbs cell polarity complex component 2)
